# granulocyte

Organism: Homo sapiens
Source: Harmonizome dataset TISSUES Text-mining Tissue Protein Expression Evidence Scores
Set type: tissue
Association: protein-tissue associations from automated text-mining of biomedical literature
Measurement: association by text-mining

A polymorphonuclear white blood cell with granule-containingcytoplasm. In humans the granulocytes are also classified as polymorphonuclear leucocytes and are subdivided according to the staining properties of the granules into eosinophils, basophils and neutrophils, some invertebrate blood cells are also referred to, not very helpfully, as granulocytes. (BRENDA Tissue and Enzyme Source Ontology, BTO_0000539)

Genes (1677):
MPO, CSF2, ITGAM, CXCL8, RNASE3, C5AR1, ELANE, TNF, IL5, ICAM1, DECR1, CTSG, EPX, IL1B, CSF3, CD4, LTF, SELL, IL3, CD34, SELP, CXCR2, PRTN3, ALB, CRP,
SELE, SOD2, IL6, CXCL1, RNASE2, LYZ, CCR3, CCL2, CEACAM8, CAT, ITGAL, CCL11, PCLAF, CXCR1, CCL3, GUSB, CD79A, IL4, VCAM1, CXCL5, MMP9, TLR4, FPR1, CR1, CD63,
CXCL2, ALPG, ALPL, ALPP, ALOX5, IL1A, FUT4, CCL13, TLR2, BPI, SELPLG, FPR2, CD177, MMP8, ITGB2, FN1, PIGA, S100A9, CSF3R, IL10, S100A8, FCGR1A, IL2, CD68, PLA2G1B,
ITGA4, CXCL10, CAMP, PTGDR2, FIP1L1, TGFB1, CD19, SYK, RAC2, SERPINA1, IL17A, FCER1A, CD33, FCGR3B, FCGR2A, AZU1, MYD88, CLC, CCL5, TSPO, IL13, FCGR3A, PPBP, LTB4R, JAK2,
GOT1, TPT1, CCL17, CCL24, ANXA5, F3, CCR1, SLPI, GOT2, AKT1, CD55, TREM1, ACP3, CCR2, CXCL6, CASP3, CSN1S1, BCKDHA, CD59, PTGDS, ANXA1, GNRH1, PDE4A, CD69, S100A12,
LYN, TSLP, KNG1, CMA1, GPX1, CCR5, THPO, TAC1, DEFA3, GPX4, CYBA, PTGS2, TIMP1, GPX5, CEBPE, PNN, IL1RN, HMGB1, C3, MMP2, CCL26, PTAFR, NCAM1, STAT6, CARD17P,
CCL4, NOS2, PF4, IFNA1, SIGLEC8, LCN2, CXCL9, CSF2RA, HP, TNFRSF1A, CTRL, KITLG, SERPINC1, HPR, MED28, SFTPD, ESAM, RGMA, FLNC, FCER2, CCL7, MS4A2, NFKBIA, STAT3, FLT3,
FASLG, SRC, CD86, CD44, POMC, CCL8, HLA-C, IL2RA, CD38, HCK, TF, ITGA2B, TLR9, INS, CCL22, PLA2G4A, LBP, CYBB, PLG, FTH1, FTL, CXCL12, FGR, TNFRSF1B, CXCR3,
SLC37A4, EDA, CD40LG, MMP1, ADA, FOXP3, HBA2, COL17A1, JUN, F2, MAPK14, HMOX1, CD40, RAC1, PDGFRA, MEFV, KLK8, HBA1, CEACAM6, PDC, RAC3, CEACAM1, VWF, G6PD, CCL20,
NLRP3, ATP12A, RNASEH2A, CD47, ATP4A, THBD, GATA3, PIK3CG, LTA4H, LTC4S, PTPRC, MYH9, LGALS3, SPN, LPO, NPS, SERPINB1, LTA, BAX, IL18, DNTT, IL5RA, EPO, KAT5, HSH2D,
TRIM37, THY1, MUC5B, NOD2, CD80, MMP12, CALM3, CALM2, CYSLTR2, CALM1, CSF1R, B2M, TFRC, TLR5, CEACAM3, F2RL1, B3GAT1, DUOX1, VEGFA, PLAU, STAT1, ICAM3, SPTA1, CCL4L1, LGALS9,
CCL4L2, PI3, MME, G6PC3, IL33, VNN2, TLR7, TLR3, C3AR1, NAAA, DUOX2, CSF1, MIF, NOD1, FPR3, ADGRG6, F12, CP, CFP, SIGLEC9, TBX21, NELFCD, CD5, GGT1, CXCL3,
PLAT, SPI1, KLKB1, PDCL, BCR, ACE, PRF1, PADI4, GNRHR, PPARG, SAA1, MAPK10, GFI1, CADM1, SEBOX, GNA15, HAX1, SST, CD36, CCR8, ITGB3, GNA11, GJB6, PLA2G2A, SCARB2,
SOCS3, IL1R1, SIGLEC14, IL11, ICAM2, GSR, C5AR2, SCGB1A1, AGER, CD52, NKX6-2, HLA-B, CD14, CDC42, FCGR2B, CYGB, MMP7, MMP3, C4A, NR3C1, IL16, RARA, CD9, NOS3, PARP1,
DEFB4A, CFTR, GATA2, CTSC, CXCR4, CD7, RARS1, CCL23, IGF1, IL33R, VAV1, AOAH, PLAUR, TNFSF10, SCARB1, MGAM, CXCL11, HLA-A, CD83, HRH4, CYSLTR1, CCL18, PTPN11, SERPINE1, DNAH8,
DEFA1B, GCG, RNASE1, PTGS1, LCA10, ARG1, SIRPA, EDN1, C5, NCF1, HRH1, TACR1, GCA, CCL1, NT5E, DEFA1, GSTA1, RELA, CD163, ITGA2, VIT, CMKLR1, NGF, GSTA2, GSTA4,
BCL2L1, GSTA3, TYROBP, LEP, TLR1, ADGRE5, PSMA7, CALCA, IL23A, F2R, XDH, RDH11, SPG7, BTK, GPR135, SLC44A2, GSN, INPP5D, GZMB, GMPS, FCER1G, FUT7, HDC, CD300A, ITGA5,
CASP8, TIMP2, CLEC7A, KISS1R, DEFB1, IFNG, DEFA4, PLA2G10, SERPINF2, EGR1, ADAM17, NCF4, CCR6, LGALS7, LECT2, ADSL, PRL, PAPPA, CD276, ITGAD, CD46, MMP25, CD22, HSPA4, PTPN3,
MAPK8, G6PC1, NCF1C, LSP1, IL15, TCN1, CFI, TP53, CDH5, LY96, MPL, MYB, ALOX15, PIK3C2A, TXN, MAPK3, FCN1, RAP1A, IFNA2, FGF2, CTSD, PCNA, AMBP, NLE1, IKBKG,
NEUROD1, ABL1, CXCL13, CX3CR1, PGF, EGFR, IL9, NLRC4, GLB1, RAG1, CYP4F3, PLPP6, CD24, MMP13, CCL15, PXN, TNFSF13B, ADORA2A, RNASE6, CD58, MBTPS1, CTLA4, FOS, MNDA, PROK2,
SOD3, MRC1, SLC11A1, CTSB, GC, PDGFRB, LGALS1, ACTG1, MYLK, PRG3, CD48, PTPN12, CCR7, SPP1, LBR, VIP, PTPRN2, PTPRD, PTGDR, HOXB8, CTSS, CBL, EPOR, GP1BA, FCAR,
TLR6, PLCG2, F8, PGLYRP1, ACTB, CRLF2, PGK1, IFNB1, IMMT, APOE, PFN4, GPR32, RAB27A, JAK1, SOCS5, CDA, S100B, FSHB, ANG, HRH2, TLR8, TCN2, ADORA3, ANPEP, ST8SIA2,
TNC, DEFB103A, ACKR1, PFN1, PSMC6, CALR, TBXA2R, IL31, ADCY2, IL4R, IL17RA, SERPING1, KISS1, TBXAS1, HLA-DRB1, MAPKAPK2, LCK, RAG2, GABARAP, DNASE1, TNFSF8, MMP14, ADGRE2, OSM, SERPINA4,
RUNX1, OR10A4, NCF2, IRAK4, GRB2, CASP9, SAR1A, CLU, PFN2, RAP2B, RBP3, PROCR, IL22, SBDS, HPSE, CCL19, EDNRA, CD1D, MADCAM1, PTGIR, ESR1, ADRB2, CD93, MBL2, CHI3L1,
FCN2, BST1, LOX, ALK, SMUG1, EPGN, ARF3, GUCY2C, GPI, LMX1B, RAB1B, NPR1, COL7A1, ITGAX, MSN, DEFB103B, IL7, CCL21, CISH, HRAS, SFTPC, LILRA2, CDAN1, PTGER4, TYK2,
GP9, BCL2, HAND1, IL6R, CTSA, MTOR, THBS1, GAPDH, SCG2, MB, REL, HPX, HVCN1, SERPINB6, PLA2G5, RIPK2, LAMP2, ITIH4, FERMT3, SMAD2, APCS, DNM1, FFAR2, JAK3, IL17RB,
IGLV2-14, STAT4, FES, FER, GZMA, CCL27, CLEC4E, IL32, CFB, LAP3, XCR1, KLK1, HECA, LPCAT2, ZFPM1, JAM3, EZR, SAG, PLD2, GLG1, SIGIRR, TRPV1, PPARA, H3-7, ALOX12,
ATR, IDO1, RARRES2, GGT2P, MYH11, H3-3B, H3-3A, PTH, WAS, CD164, P2RY2, AAAS, NBPF10, CDH1, PLEK, NOX1, IL17RC, P2RX7, PKM, HSPD1, ADGRE3, CRKL, CLEC11A, VSTM1, SMAD3,
CX3CL1, F2RL3, APOA1, ADAM8, LANCL2, CERK, MIR223, ARHGDIA, UMOD, LARS1, IRAK1, SPHK1, ANGPT1, LUM, STX2, CARD9, SRGN, LDLR, OSGEP, ARF1, AR, PML, RPS19, IL18R1, GTPBP6,
OCLN, DGKD, TIA1, HDAC9, LPA, HBEGF, IRF8, MUC1, JAGN1, VPS13B, CD300LF, ZHX2, ANXA3, NAMPT, S100A7, TGFB2, LAMP1, MAP2K3, NBPF8, ITGAE, CD53, CLEC6A, TNNT2, ACP2, HMGA2,
GYPC, IL3RA, TFPI, MST1R, CRISP3, VASP, PSTPIP1, PROS1, TTR, ENPP3, LIM2, HIF1A, LPCAT1, STX4, TNNI3, BOC, ANGPT2, NFKBIB, DLL1, CD99L2, VPS45, PROM1, CLCA1, PSMD3, PRDX6,
FGFR1, NDUFA5, CXCL16, AP3B1, KLRB1, FGF1, PGLYRP4, MIXL1, GYPE, PLSCR1, LATS1, PIK3CD, STAT5A, A2M, SH2D1A, RORC, SLC25A16, CD209, NDUFAB1, IFNA17, CHIT1, CD200R1, TJP1, IGHE, BIRC3,
XCL1, CCR4, GSTM1, ALOX5AP, BSG, RENBP, FLOT1, CLEC4A, ITGB7, SNHG12, DEFB104B, HSPA1A, IRF1, PPIA, PTPN6, CLEC3B, IFNA21, H4C3, H4C2, H4C1, H4C6, H4C5, H4C4, H4C12, H4C11,
H4C9, H4C8, H4C15, AOC3, H4C14, DEFA5, OAT, H4C13, ADO, F5, PGM1, H4C16, F7, SLC37A3, MDK, MBP, WAPL, LRPAP1, NEXN, PTEN, PIDD1, AQP4, PAXBP1, CLEC5A, IRF3,
TOP1, CCN2, MAPT, SDC4, CYP4F2, CTSL, PKLR, BCL2L11, CPB1, DYNC1I2, RETN, CD2, PNP, PAK1, GRK2, ERBB2, PAX4, KMT2A, PTPN9, SAA2, RRM1, TMSB4X, ADCYAP1, GH1, NPY,
C1QBP, TRAF6, PGLYRP2, CSTA, CD1C, AIF1, DOCK2, SFTPB, MAPK1, SLC17A5, RUNX1T1, FBXL20, NOS1, NFE2L2, LGALS14, GSS, IRAK3, IFRD1, MGAT4C, NAA50, KRT16, PPY, CREB1, IL17F, CD247,
CD27, SRI, RIGI, CST3, PTPA, CPA4, DNM2, FCN3, TLN1, CLPS, TIMP3, CEACAM4, PLCB2, ITGA6, USB1, HBD, PM20D1, IGLV3-10, ADGRE1, IL7R, DOCK5, VIM, CFH, KLK11, DPP4,
CKLF, IL10RA, GRN, VCL, UNC13D, CTSE, GHRL, INPP5J, MRPS7, PITX1, ACHE, CCL3L1, HBB, MYO1F, SMARCA2, CHRFAM7A, ABO, PLA2G7, ITGB6, TAT, NFAT5, PROKR2, CXCR6, RETNLB, LCP2,
TRPM3, STAT5B, TET2, CD244, FGF7, RDX, PDGFB, TCHH, P2RY11, PPAN-P2RY11, C1S, IL1R2, GADD45B, XIAP, KLK7, SERPINB2, PTGES, HLA-DRB4, MMP10, LHX3, PRG2, F11R, MASP2, CSF2RB, FLT1,
IL25, TRAC, ZSCAN1, IKBKB, HDAC2, CPN1, SVIL, ODC1, SOCS1, SERPINB8, P2RY6, CPA3, PRSS3, LAT, BCL2A1, LILRA6, MECOM, CCL14, SERPIND1, DEFA6, ANXA4, LEPR, GAST, GIT2, CAV1,
AFF2, SIGLEC7, MYC, POR, PDE4B, HOXD9, LALBA, LYVE1, CD1B, H2AC20, H2AC18, H2AC19, LCP1, AREG, ARL14, SLC6A7, GFAP, GRP, HMGCR, MMAB, SERPINH1, SOCS7, ITGB8, MERTK, LAIR1,
SDC1, TPSAB1, CCL25, CAST, AKR1B1, FSCN1, GSTM2, RELB, DAND5, CD8A, PRAM1, YY1, PKN1, IL2RG, LYST, CHIC2, LOXL1, IFNGR1, CPA6, IL13RA1, GJA1, LDB3, ENO1, DUOXA1, TLCD2,
BCHE, CUX1, HBE1, PRRC2A, NOTCH1, TRH, ROCK1, CD8B, FAM181A, FLG, TNFRSF14, KIT, GPR84, PLA2G6, TACR2, MFGE8, MZF1, ARHGEF12, ANXA11, ASRGL1, ARRB1, EVPL, GPR65, IL12B, CD200,
LGALS8, LAT2, IRF5, IFNAR2, ARPP21, IGLV2-8, GYPA, CPNE2, PSTPIP2, PPIG, RAB12, GCLC, F13A1, RASGRP2, NLRP4, RNH1, ARF6, HOXA9, FXYD5, KRT18, MLX, PRNP, CD6, CNOT2, HPGD,
RASD1, RNASE7, NFE2, OLFM4, GLS2, TNFRSF18, FCGR2C, CDIPT, MX1, CYCS, AGT, F9, CRH, BIRC5, TNFSF4, ADAM33, IGHV3-9, IRF6, MCL1, PGLYRP3, RAI14, NLRP1, GCLM, TXNDC17, PREP,
DCLK3, ADAMTS13, NCKAP1L, F10, TPMT, CDKN2A, ADORA2B, CFD, TSKU, MEIS1, HAND2, IAPP, ST3GAL4, GBA1, IFNAR1, ADM, DAPK2, ETV6, NGFR, FOLR2, ORM1, ITGB4, P2RY14, NOX4, VIPR1,
CCL16, FADD, BDNF, CPB2, GAL, KLRG1, OR52J3, FSHR, CYP2B6, CA2, RCL1, PCDH8, POLR1B, NTN1, PGR, LRG1, RPS6KA5, FRMD6, RRBP1, DYNLRB1, PADI2, SNX20, TAC3, HK1, PTPRJ,
SORD, TIRAP, AXL, AP2M1, CHIA, CLEC4C, MET, RAPGEF1, PIGN, PREB, TREML2, MAP2K1, IL27, IFT122, TFG, CPNE3, GARRE1, IGHV3-30, MOG, SLC35C1, ANOS1, PFKM, TGFB3, FBL, NR5A1,
CHGA, ADORA1, MED10, LTB, PIK3CB, S100A6, FLNA, MRAP, KRAS, CNR1, CABIN1, LCE1E, TRPM2, PLCG1, CNTN5, GAS6, PDE7A, EPHX2, NPRL3, TLR10, ABCB1, FYB1, HCAR2, HAVCR1, SLC5A7,
NPTN, JAML, ATF3, BEST1, MKI67, ADGRG5, DOCK8, AQP1, LDHC, AGO2, CCRL2, MGAT5, TNFRSF11B, MMUT, TRPC7, CST4, INSR, CYP2E1, PRSS1, ORMDL3, HSP90AA1, INPPL1, MINDY3, MARCKS, STX1A,
CDH26, OR51F1, RBMS1, PRSS21, LRBA, MMP26, WT1, CD37, HAUS3, MPEG1, LINC01565, AKAP17A, SMPD2, ETS1, TREML1, C2, GRK6, REN, WDR36, PHB2, CD1E, PYCR1, APOB, SCP2, ADK,
FBLIM1, MLLT1, CCND1, TADA1, TAF1, FST, CSN2, IL18BP, ITIH2, ESR2, TNFSF9, RFC1, ARL6IP5, HPGDS, REG3G, ART1, SLC37A2, ITGA3, MPIG6B, ASXL1, TGM2, PHPT1, LDHA, IL27RA, NPM1,
LHB, MATK, NR1I2, BCL6, RAB27B, CBLIF, ALLC, PYGB, RAB5A, MAPK9, PYGL, FYN, CD72, NUMBL, TG, CD74, CASP4, SCNN1B, ARHGAP25, IL36G, PYGM, SDF4, CD84, CDKN1A, KLRK1,
SOCS2, TRPC6, PDE5A, ADSS2, CBFA2T3, CORO1A, DSC3, HNMT, TYR, NSF, AHR, ID1, CD109, CYP1A1, ATN1, S1PR4, NOX5, SPHK2, DSG1, CENPV, ZNF335, HLA-DMA, PARP9, S100A4, CCZ1B,
CCZ1, FOXL2, NEUROG3, NTRK1, PECR, QRFPR, NPFFR1, ACVR1B, TSHB, GHRH, NKX2-2, NAB1, LHCGR, ALG10, IGSF1, KCNG2, VPS36, DMXL2, STAR, SYNE2, NUDCD2, RHCG, HMX1, RPRM, CHD7,
RTF1, SHBG, RAD52, POLR1A, KCNB2, ISYNA1, HSD3B1, NR0B1, TACR3, ISL1, GPHRB, PALD1, CDK20, CHGB, GPHRA, FOXD2, ACVR1C, DUX4L4, DUX4L9, STXBP6, CST8, BRINP3, PTF1A, CTR9, INO80D,
SMAD4, OMA1, TBX19, OXER1, ACVR2A, NUAK2, GSDMC, RAD54L, SLC2A2, COPE, ZFP30, ANGPT4, ELP6, PSMG3, PKNOX1, PROP1, SMAD9, CHAF1A, GCGR, GNRH2, FFAR4, NRG4, CGB7, TCEAL4, CGB5,
ZMYM2, MAF1, NUCB2, CGB3, CGB8, CBARP, FLRT3, GATAD2A, PTPN13, DDIAS, EPS15L1, MIR9-1HG, LMAN1, NCAM2, FCF1, ARFIP2, NDFIP1, PKIB, NAALAD2, SHARPIN, CSNK2B, CHML, SIGLEC6, ELP5, SOS2,
MORC3, MYL7, MAK16, NR1D1, CLPP, MGST2, NR2F6, SKIC2, BZW1, PHF11, MGST1, ST3GAL3, CRYGN, GNPTG, METRNL, NLRC3, DDHD2, DPP10, RAX2, GPLD1, LY6E, ASCL3, CRPPA, SPIN4, NFKB1,
RAB3D, NT5C1A, GALE, YARS1, RAB3GAP1, PTPN4, DLX3, MRGPRX2, MRPL13, EHD4, SPEG, ARHGAP42, GPR17, TMEM11, OR10J5, RESP18, SEM1, OR3A2, IL12A, RNASE8, QRFP, DOK1, PAX6, FGF8, ZNF83,
LAMB4, SPIC, TSSK4, TTL, HDAC7, SULT2A1, MYO18A, ARPC2, GLIS3, GOLGA3, TUB, ALDH3A2, MICU1, AADACL3, MAP3K7CL, SGTA, CHST1, CCL28, UNC119, S100A14, DBNL, C8B, ABL2, CEBPG, TUBB4B,
PHLDA3, DOLK, KRT9, GPD1, SLK, SLC75A1, OTX1, MIR212, FOXP2, ASB8, CLN3, PDX1, PAPPA2, ARPC3, MAMDC4, HS6ST1, MOSPD3, SLC47A2, NFAM1, LILRA4, IVD, VPS25, PYY, CAP2, MS4A3,
FKBP2, ADAT3, SYT3, SCGB3A2, NPAT, TOMM5, GPR176, MSRA, HSD17B6, SRXN1, DIABLO, SNN, GZMM, ITIH1, LEO1, SSH1, PEPD, ARHGEF2, BMP6, NCLN, HELT, SP100, NUCKS1, AKR7A3, CXCL17,
MGST3, PTGFRN, HAGH, PREX2, LGALS3BP, HYDIN, PLVAP, MID2, HTR7, ENTPD1, IGLV5-48, RFX2, CYTH1, MICAL2, NSMF, SELENOK, CYP4F8, CDY1, CHPT1, SIVA1, REG3A, NR5A2, RPS6KB1, ELAVL2, PMAIP1,
LHX5, WDR76, SRCIN1, GOLPH3, GZMK, PLGLB1, DDIT4L, FABP9, KCTD7, POLH, COTL1, MAPK8IP3, PLCD3, PKN2, DDIT3, VAMP2, ARX, PDE7B, EREG, MICOS13, EGR2, CLDN5, BIK, RGS11, CXorf66,
EPN1, OPN3, P4HA2, ZCCHC7, SLC22A13, ARHGAP35, SAMHD1, DUX4L8, ABCF1, EIF2A, UBASH3B, HSD17B1P1, OSMR, PDE4C, HK3, CLCN3, STOM, VAV3, IGKV3-11, PGAP3, EIF2AK1, NXT1, ABCG1, PLXNC1, HBS1L,
OXR1, RAPGEF3, SSTR5, FMN1, GCK, PEA15, KCNG1, SLC7A5P2, UNC5B, CTNND1, SLC6A20, ZNF12, CYP4F12, NANP, MAP3K8, STARD4, DNPH1, RFX3, VCP, RNPS1, IGFBP4, P4HB, SPRED1, IER3, DSC1,
PBX1, PLEKHB1
